Relations of Homo sapiens BTAF1 in curated interaction databases, through Pathway Commons

BTAF1 interacts with ADAM7 (BioGRID) [PMID 33961781]; APLNR (IntAct/BioGRID) [PMID 28514442, 33961781]; AQP3 (BioGRID) [PMID 33961781]; AVPR2 (BioGRID) [PMID 33961781]; BSG (IntAct/BioGRID) [PMID 26186194, 28514442, 33961781]; BTNL9 (BioGRID) [PMID 33961781]; C3orf18 (BioGRID) [PMID 33961781]; C5AR1 (BioGRID) [PMID 33961781]; C5AR2 (IntAct/BioGRID) [PMID 28514442, 33961781]; CBX3 (BioGRID) [PMID 34079125]; CCDC8 (BioGRID) [PMID 24711643]; CD70 (BioGRID) [PMID 33961781]; CD80 (BioGRID) [PMID 33961781]; CD83 (IntAct/BioGRID) [PMID 28514442, 33961781]; CDC5L (IntAct/BioGRID) [PMID 20467437]; CFTR (IntAct) [PMID 26618866]; CLEC2B (BioGRID) [PMID 33961781]; CMKLR1 (BioGRID) [PMID 33961781]; COMTD1 (BioGRID) [PMID 33961781]; CTDP1 (IntAct/BioGRID) [PMID 31240132]; CUL3 (BioGRID) [PMID 35563538]; CXCR4 (BioGRID) [PMID 33961781]; CYB5B (BioGRID) [PMID 33961781]; DNAAF6 (IntAct/BioGRID) [PMID 25416956]; EDNRB (IntAct/BioGRID) [PMID 28514442, 33961781].
BTAF1 interacts with EFNA4 (BioGRID) [PMID 33961781]; EGFR (BioGRID) [PMID 28065597]; EGLN3 (BioGRID) [PMID 26972000]; EIF4A3 (BioGRID) [PMID 29395067]; ELAVL1 (BioGRID) [PMID 19322201]; EP300 (BioGRID) [PMID 33742100]; EPHA1 (IntAct/BioGRID) [PMID 28514442]; F2RL1 (BioGRID) [PMID 33961781]; FAXC (BioGRID) [PMID 33961781]; FFAR1 (BioGRID) [PMID 33961781]; FOXB1 (IntAct/BioGRID) [PMID 25609649]; FOXE1 (IntAct/BioGRID) [PMID 25609649]; FOXG1 (IntAct/BioGRID) [PMID 25609649]; FOXH1 (IntAct/BioGRID) [PMID 25609649]; FOXI2 (IntAct/BioGRID) [PMID 25609649]; FOXL1 (IntAct/BioGRID) [PMID 25609649]; FOXL2 (IntAct/BioGRID) [PMID 25609649]; FOXQ1 (IntAct/BioGRID) [PMID 25609649]; FPR1 (BioGRID) [PMID 33961781]; FZD10 (IntAct/BioGRID) [PMID 28514442, 33961781]; FZR1 (BioGRID) [PMID 33306668]; GCGR (BioGRID) [PMID 33961781]; GPR12 (BioGRID) [PMID 33961781]; GPR17 (BioGRID) [PMID 33961781]; GPR182 (BioGRID) [PMID 33961781].
BTAF1 interacts with GPR45 (BioGRID) [PMID 33961781]; GRPR (IntAct/BioGRID) [PMID 28514442, 33961781]; GTF2H4 (BioGRID) [PMID 9159119]; H3-3A (BioGRID) [PMID 36089195]; H3-3B (BioGRID) [PMID 36089195]; HCST (BioGRID) [PMID 33961781]; HIF1A (BioGRID) [PMID 27320910]; HLA-B (BioGRID) [PMID 33961781]; HLA-C (BioGRID) [PMID 33961781]; HNRNPL (BioGRID) [PMID 28611215]; HTR2C (IntAct/BioGRID) [PMID 28514442, 33961781]; IMMP2L (IntAct/BioGRID) [PMID 31617661]; JUN (IntAct) [PMID 25609649]; LMBR1L (BioGRID) [PMID 31073040]; LPAR4 (IntAct/BioGRID) [PMID 28514442, 33961781]; LRRC31 (BioGRID) [PMID 33005030]; LRRN4CL (BioGRID) [PMID 33961781]; LYPD3 (BioGRID) [PMID 26186194]; MAGEA9 (BioGRID) [PMID 33961781]; MAGEA9B (BioGRID) [PMID 33961781]; MAS1 (IntAct/BioGRID) [PMID 28514442, 33961781]; MFSD4A (BioGRID) [PMID 33961781]; MGARP (BioGRID) [PMID 33961781]; MLNR (BioGRID) [PMID 33961781]; MVD (BioGRID/HPRD) [PMID 12646231].
BTAF1 interacts with MYC (IntAct) [PMID 17353931]; NAA40 (BioGRID) [PMID 33916271]; NFATC2 (BioGRID) [PMID 27637333]; NPTN (BioGRID) [PMID 33961781]; NPY2R (IntAct/BioGRID) [PMID 28514442, 33961781]; NTRK1 (BioGRID) [PMID 25921289]; NUP50 (BioGRID) [PMID 34079125]; OCIAD1 (BioGRID) [PMID 33961781]; OPALIN (BioGRID) [PMID 33961781]; OPRL1 (BioGRID) [PMID 33961781]; P2RY8 (BioGRID) [PMID 33961781]; PARP1 (BioGRID) [PMID 34079125]; PDS5A (BioGRID) [PMID 31010829]; PIAS4 (BioGRID) [PMID 21988832]; PLEKHA4 (BioGRID) [PMID 31091453]; PNKD (BioGRID) [PMID 26186194]; PTH1R (BioGRID) [PMID 33961781]; PTH2R (BioGRID) [PMID 33961781]; RAB2B (BioGRID) [PMID 33961781]; RBX1 (BioGRID) [PMID 30349055]; RHOT2 (IntAct/BioGRID) [PMID 28514442]; RRP1B (IntAct) [PMID 20926688]; RYBP (BioGRID) [PMID 34316702]; S1PR1 (BioGRID) [PMID 33961781]; SEMA4C (BioGRID) [PMID 33961781].
BTAF1 interacts with SIGLECL1 (IntAct/BioGRID) [PMID 28514442, 33961781]; SLC15A1 (IntAct/BioGRID) [PMID 28514442, 33961781]; SLC18A2 (BioGRID) [PMID 33961781]; SLC2A1 (BioGRID) [PMID 33961781]; SNW1 (IntAct/BioGRID) [PMID 20467437]; SPSB4 (BioGRID) [PMID 33961781]; SSR2 (IntAct/BioGRID) [PMID 30021884]; TBP (BioGRID/HPRD) [PMID 9159119, 9488487, 22939629, 35271311]; TEAD2 (IntAct/BioGRID) [PMID 25609649]; TERF2IP (BioGRID) [PMID 34079125]; TFAP4 (BioGRID) [PMID 19505873]; THOC1 (BioGRID) [PMID 29395067]; TIPARP (BioGRID) [PMID 35439318]; TNFSF13B (BioGRID) [PMID 26186194]; TOP3B (BioGRID) [PMID 35748872]; TPT1 (BioGRID) [PMID 28846114]; TRIM25 (BioGRID) [PMID 29117863]; TRIM67 (BioGRID) [PMID 36215168]; TRRAP (BioGRID) [PMID 26344197]; UBE2A (BioGRID) [PMID 28031328]; UHRF2 (BioGRID) [PMID 27114453]; UNC93B1 (IntAct/BioGRID) [PMID 30833792]; VIPR1 (BioGRID) [PMID 33961781]; VIPR2 (IntAct/BioGRID) [PMID 28514442, 33961781]; ZRANB1 (BioGRID) [PMID 35944360].